# asphyxiating thoracic dystrophy 1

Organism: Mus musculus
Source: Rat Genome Database disease ontology annotations
Evidence codes: IAGP association of genotype and phenotype; ISO sequence orthology

An asphyxiating thoracic dystrophy associated with variation in the region 15q13.

Genes annotated directly (8):
- Dync2h1 (dynein cytoplasmic 2 heavy chain 1): ISO from ClinVar PMID:16199547
- C2cd3 (C2 calcium-dependent domain containing 3): ISO from ClinVar PMID:25741868
- Ift172 (intraflagellar transport 172): ISO from ClinVar PMID:25741868
- Nek1 (NIMA (never in mitosis gene a)-related expressed kinase 1): ISO from ClinVar PMID:25741868
- Ttc21b (tetratricopeptide repeat domain 21B): ISO from ClinVar PMID:17576681; ISO from CTD PMID:21258341
- Evc2 (EvC ciliary complex subunit 2): ISO from ClinVar PMID:17024374
- Dync2li1 (dynein cytoplasmic 2 light intermediate chain 1): ISO from ClinVar PMID:26077881
- Ift140 (intraflagellar transport 140): IAGP from MouseDO

Identifier: DOID:0110085
Synonyms: asphyxiating thoracic chondrodystrophy; asphyxiating thoracic dysplasia; ATD1; chondroectodermal dysplasia-like syndrome; infantile thoracic dystrophy; short-rib thoracic dysplasia 1 with or without polydactyly
Parent terms: is a asphyxiating thoracic dystrophy; is a autosomal recessive disease; is a Ellis-Van Creveld syndrome
